ZNF25 (zinc finger protein 25)
Homo sapiens, ChEA3 tissue library, all tissues

Content: genes co-expressed with the factor in samples of this tissue

Co-expressed genes (300):
RTN1, ENO2, SERINC1, MAP2, GNG2, SGIP1, FEZ1, MLLT11, NREP, PKIA, KLC1, RUFY3, CRMP1, SYT11, C18orf32, TUBA1A, SNAP91, ATL1, GSTA4, CLASP2, WDR47, RTN3, FXYD6, NDRG4, PJA2,
C14orf132, APBB1, SYT1, WSB1, STXBP1, TMEM59L, NRXN3, TUBB2B, INA, PNMA1, NRXN1, AKAP6, TUBB2A, NDFIP1, LRFN5, DNER, RBFOX2, FNBP1L, SCN2A, RAB3A, SLC6A1, ACTL6B, NAPB, CALM1, TERF2IP,
KIF1B, PREPL, KIF3A, PPFIA2, PNMA2, KIF3C, NCAM1, TMOD2, GNAO1, KIF5A, SEPTIN3, TTC3, GRIA2, LY6H, DLG2, MAPT, TAGLN3, KIDINS220, CEP170, CTNNA2, CLVS2, TSPAN7, APLP1, TUBB3, NGRN,
NAP1L3, GABRG2, IDS, NSG2, RAB6A, RGMB, NMNAT2, PAK3, SNAP25, NRCAM, ARNT2, HPCAL4, RAB3C, DPYSL5, REEP1, ANK2, EPHA5, RGS7BP, APBA1, ATCAY, SLC25A1P5, RTN4, PGM2L1, CLIP3, GET1,
ATP6V1G2, RGS7, DNAJC6, BEX4, PCDHA14, PPP2R3A, MOAP1, GDAP1L1, TMEM35A, GRIA4, RUSC2, CELF3, DIRAS2, GPRASP1, CDK5R1, DNM3, BEX1, VSNL1, SARAF, GABARAPL2, PFN2, GNG3, NAP1L2, ADGRB3, RBFOX1,
CLCN4, NAP1L5, RALYL, MRFAP1L1, BMERB1, CADM3, KCNA2, CNTN1, YWHAQ, HSDL1, PJA1, OLFM1, ANKRD12, APC, RP11-598P20.3, USP11, CPEB3, SCD5, RP3-403A15.5, KALRN, TTC9B, RAB2A, AMPH, GRIA1, RUNX1T1,
UCHL1, WASF1, HMGCLL1, BLCAP, KIF1A, DCLK1, SULT4A1, MARCHF1, SLC25A4, MAPRE3, RAB6B, STMN4, MARCHF6, THSD7A, GABRA2, APBA2, JPT1, LRRTM2, DLGAP1, SCN3B, GRIN2B, ARHGAP21, MAGED4B, NOL4, ANKRD46,
NOVA1, ST8SIA2, ELAVL4, MAPK10, SLC12A5, CADM1, SMIM18, KCNC2, NSG1, TTLL7, TRIM2, KMT2E, CSRNP3, SH3GL2, LONRF2, PRRT2, GDAP1, BEX2, GAD1, ZC2HC1A, SRGAP3, VAMP2, ATP9A, UNC13A, ATP1A3,
KIFAP3, MAGED1, GDI1, ADCY1, DNM1, CCSER2, DYNC1I1, CHN1, SLC22A17, ATP6V0A1, KCNAB1, MAP1A, TSC22D1, CADM2, RCAN2, ABLIM2, CACNA2D1, DTNA, FAIM2, PNMA8A, RND3, ZNF708, MAPK8IP2, SCG3, PSD2,
SVOP, PCSK1, ATF7IP, ZYG11B, STMN2, ATAT1, RIMS3, ATXN10, CCNI, CACNB1, KCNMA1, CEND1, ITFG1, MTURN, NFASC, PEX5L, PCSK1N, YIPF7, BSN, GAP43, ATP2B2, KCNQ2, CTNND2, BRINP2, MAPK8,
PAK5, RUFY2, PPP2R2C, SLC1A2, BEX5, GLRB, SLC6A17, LSAMP, AASDHPPT, MYT1L, MAST1, DCC, MYO5A, CAMK2A, CXADR, DLG4, TMEM178B, PCDHB2, ELOVL4, KCNT1, RRAGA, NTM, ST8SIA3, SYN1, PAFAH1B1,
ZNF91, LANCL1, MVB12B, RAB9B, HECW1, EIF1B, B4GAT1, SERPINI1, ATP6V0E2, MTMR7, FUT9, SYN2, SCN3A, CPLX2, SYT4, DCLK2, KIF21A, NCDN, GABRA1, LNPK, CAMK2B, KCNJ9, CA10, TMEM130, KCNC1
